Organism: Homo sapiens
Source: Harmonizome
Disease- or phenotype-causing gene mutations for heritable human diseases or phenotypes curated from biomedical publications

PEX2 (peroxisome biogenesis disorder 5a (zellweger))
PSTPIP1 (pyogenic sterile arthritis, pyoderma gangrenosum, and acne)
ASPN ({osteoarthritis susceptibility 3})
IFNG, TERC ({aplastic anemia}; An anemia that is characterized by a deficiency of red blood cells, white blood cells and platelets produced by bone marrow. (Human Disease Ontology, DOID_12449))
CWF19L1 (?spinocerebellar ataxia, autosomal recessive 17)
TSFM (combined oxidative phosphorylation deficiency 3)
MYL2 (cardiomyopathy, familial hypertrophic, 10)
MECP2 (mental retardation, x-linked syndromic, lubs type)
DBA2 (diamond-blackfan anemia 2)
SEMA7A ([blood group, john-milton-hagen system])
PLEC (epidermolysis bullosa simplex with pyloric atresia; Epidermolysis bullosa simplex with pyloric atresia (EBS-PA) is a basal subtype of epidermolysis bullosa simplex (EBS, see this term) characterized by generalized severe blistering with widespread congenital absence of skin and pyloric atresia. (Orphanet Rare Disease Ontology, Orphanet_158684))
CD320 (methylmalonic aciduria due to transcobalamin receptor defect)
CLN6 (ceroid lipofuscinosis, neuronal, 6)
GRD2 ({graves disease, susceptibility to, 2})
MAPT (dementia, frontotemporal, with or without parkinsonism)
FGF23 (osteomalacia, tumor-induced)
MYD88 (pyogenic bacterial infections, recurrent, due to myd88 deficiency)
PEX5 (peroxisome biogenesis disorder 2a (zellweger))
FANCC (fanconi anemia, complementation group c)
MUSQTL1 ([musical aptitude qtl 1])
TNNC1 (cardiomyopathy, familial hypertrophic, 13)
SAMHD1 (chilblain lupus 2)
FGQTL2 ([birth weight qtl 1])
FASLG (autoimmune lymphoproliferative syndrome, type ib)
SH3KBP1 (agammaglobulinemia, x-linked 2)
KARS1 (?charcot-marie-tooth disease, recessive intermediate, b)
VPS45 (neutropenia, severe congenital, 5, autosomal recessive)
BMP1 (osteogenesis imperfecta, type xiii)
F7 (factor vii deficiency)
SLC4A1 ([blood group, swann])

Collection: OMIM Gene-Disease Associations
